# Rna decapping enzymes (DECAP)

Organism: Drosophila melanogaster
Source: FlyBase gene groups

Members (3):
- DCP2 (Decapping protein 2)
- Dcps (Decapping enzyme, scavenger)
- Rai1 (Rat1 Interacting Protein 1)

Identifier: FBgg0001606
Parent terms: subgroup of Acid anhydride hydrolases (AAH)
